Organism: Homo sapiens
Source: DSigDB
Evidence: ChEMBL activity

Targets (1):
- MET (MET proto-oncogene, receptor tyrosine kinase)

Compound: PHA-665752
